# PMC8858629-CTM2-12-e702-s007.xlsx-IC UP-Unnamed 0

Organism: Homo sapiens
Source: Enrichr library Rummagene signatures
Set type: gene sets mined from supplementary tables of open-access papers
Resource: https://rummagene.com/

Labelled up (72):
ACSL4 AK3 APOD CBLB CCL20 CCN2 CCN5 CCNG2 CDO1 CFH CHAD CRYAB CYTL1 DCN DDX3Y ECRG4 EFHD1 EIF1AX EIF1AY ERRFI1 FN1 FNIP2 FRZB FTH1 GADD45B
GJA1 GLRX GLUL GPX3 HAPLN1 HMGB2 HSD11B1 IGFBP7 IL6 KLF6 KRT7 LUM MEDAG MFGE8 MIA MMP3 MT1X MT2A NAMPT NNMT PDK4 PPP1R3C PRELP PTX3 RBP4
RGCC RPS4X SAA1 SAA2 SAT1 SCRG1 SEMA3C SERPINE2 SFRP2 SLC7A2 SLPI SNORC SOD3 SRGN TENT5A TNFAIP6 TOB1 TXNIP ZBTB16 ZFAND5 ZFP36L1 ZFP36L2

Study: PMC8858629
